Transcription factor: ZKSCAN5 (zinc finger with KRAB and SCAN domains 5)
Species: Homo sapiens
Database: DoRothEA, low-confidence levels D and E
Confidence scale: A (highest, curated) to E (lowest, predicted from motifs or co-expression)

Confidence E, positive mode of regulation (386):
ADD1, INTS12, MCPH1, RBM23, GGPS1, NMNAT1, FCF1, ANAPC7, ASH2L, DYNC1I2, MRFAP1L1, WDR7, NMT1, MTRFR, ZNF28, RAE1, SAYSD1, SDF2, MED6, COIL, ZNF354A, PIK3R4, KAT14, CEP76, TCEANC2,
MIS12, RNF14, RAD51D, ZNF623, WDR20, TIRAP, ZNF619, C10orf88, ZNF879, RARS1, PKNOX1, ZNF426, DCLRE1A, FERRY3, DDX52, RIC8B, MTMR9, KANSL2, VMA12, TTF1, MSANTD4, TM2D2, RAD17, CDC5L, NME6,
TEFM, CCDC77, POLR3F, CROT, KBTBD6, EBAG9, FIG4, TAF6, TTC9C, CDC23, TRMT1L, ZNF416, ZNF613, BCDIN3D, PLPBP, ZSCAN21, SLC35B3, PLRG1, HTRA2, GTF3C3, ADNP, TFCP2, DBR1, RBBP5, DROSHA,
VPS50, LARP7, KDM4A, ZSWIM7, ZCCHC9, ZDHHC4, TRIM24, TBCCD1, VIPAS39, TAF8, ZNF225, DNAJC9, ZNF329, MTFMT, THAP1, CERT1, ZNF510, POLR3C, GEMIN6, ZSCAN29, AASDH, KLHDC10, ERCC4, CNOT4, SUGT1,
EXD2, TYW3, NSUN3, OBI1, GLE1, HELQ, GEMIN5, PTCD2, PDE6D, AP3M1, FAM120C, PARN, NCOA5, ZSCAN20, SCYL3, AP5M1, TUBGCP4, C2orf42, SRBD1, TTI1, SLC39A9, PIP4K2B, ZNF585B, FNTB, ZNF197,
FASTKD1, METTL6, DENR, WASHC5, GNPDA1, PHAF1, AKIP1, ZNF16, CNOT11, NSL1, TYW2, KCTD18, FBH1, ZNF41, ATG4C, ZNF830, RIMOC1, RNF20, PRUNE1, DNAL1, ZNF786, CCDC127, ZNF184, MGA, BBS10,
FAM222B, C22orf46P, ZNF2, ZC3H4, JKAMP, HOMEZ, CTR9, GOLPH3L, APC, ARHGEF11, MEPCE, LZIC, CKAP5, SBNO1, VPS26B, PPP1R8, FKBP15, APPBP2, SNAP29, AGGF1, DIS3L, HMGN4, PARP3, TTC1, TOGARAM1,
RTCA, MTO1, FAM114A2, MTF1, RACGAP1, TRIM68, RNF185, GFM2, ALKBH8, CRNKL1, DCTN5, RMI1, TMEM242, RNF34, ZMYM4, LYSMD1, PRR14L, NKAPD1, SLC4A1AP, PGBD4, CEP97, ZCCHC3, UGGT1, VPS33A, C2CD3,
PEX12, RPAP1, RALGAPB, ZNF616, EPC2, CEP20, CTCF, ZFP37, NVL, SIRAL1, PARG, NMT2, WASHC2C, TRAPPC3, ASB7, ZNF350, SUPT20H, MLH1, LRIF1, ZNF569, MTERF1, YLPM1, INTS8, ZNF132, BLOC1S5,
NME7, GOLGA1, WDR53, FTSJ3, SPOP, CHST14, FAM217B, UTP14C, CEP19, BTBD10, PHAX, MTRF1, MIOS, INIP, TOR1B, TSN, CEP104, ZNF576, HEATR6, SNUPN, NCAPD2, AKAP10, GPATCH11, NSD1, SRRD,
TIMMDC1, TMEM184C, METTL16, RPGRIP1L, INTS7, ZNF501, CUL2, RPS6KC1, PPP2R5D, ACTR6, ESCO1, MIA3, KLHL12, APTX, GNPAT, TRIP4, MORC2, COG2, ZNF570, ABRAXAS2, ELP3, KATNA1, CASP8AP2, TNPO3, ZKSCAN2,
TRIM32, RNF41, TRMT61B, VTA1, TTI2, UPF2, VIRMA, LMAN2L, CHMP7, WDCP, SNX12, ZNF557, EDC3, QNG1, SENP8, UBFD1, DNAJC16, ZC3H10, HIF1AN, FAM168A, MED7, KIFAP3, VPS72, BRD7, MTNAP1,
ZNF37A, ZBTB49, BRD8, EYA3, TIMM21, SNX11, RIC8A, ZNF480, MED17, CMTR2, LLPH, ZKSCAN4, MTOR, RUNDC1, DCAF10, FANCF, LIG4, DCAF7, RPRD2, SLC7A6OS, BAZ1B, GTF3C4, ZW10, PSMC3IP, SOCS6,
NCBP1, TRIM23, CHD8, KNSTRN, ZNF45, SLC25A14, SAP130, RNF214, CDC40, SLC30A6, TRIP11, ZNF174, TASOR, CEP63, METTL13, YARS2, CEP89, DCPH1, BSCL2, HPF1, ZC3H13, ZSCAN12, ACTR8, TRIM37, FAM161B,
THAP10, ZNF398, DHX57, INTS9, SNX2, KBTBD7, R3HDM1, ALKBH1, SETMAR, POP4, UBE3B, TPP1, HARS2, BRAP, TMED8, ZBTB6, TTL, ZNF180, ZNF829, GTF2E1, FAM193A, GIN1, NBAS, DNAJC13, ZFP3,
ZNF561, UBXN2B, MRPS27, BTRC, ZNF189, ZC3HC1, USP39, CHTF8, MED20, ZNF202, LYRM7
